GO term: telomere maintenance
Species: Gallus gallus
Database: Gene Ontology annotations
Description: Any process that contributes to the maintenance of proper telomeric length and structure by affecting and monitoring the activity of telomeric proteins, the length of telomeric DNA and the replication and repair of the DNA. These processes includes those that shorten, lengthen, replicate and repair the telomeric DNA sequences.
Identifier: GO:0000723
Parent terms: is a DNA metabolic process; is a telomere organization
Child terms with annotated genes: telomere maintenance via recombination (8); telomere maintenance via telomere lengthening (17); telomere capping (12); telomeric loop formation (2); telomere maintenance via semi-conservative replication (4); telomere maintenance in response to DNA damage (9); telomeric loop disassembly (8); telomere maintenance via telomere trimming (3)
Aspect: biological process
Evidence codes: IBA biological aspect of ancestor; IEA electronic annotation; ISS sequence or structural similarity

Genes annotated directly (5):
- DCLRE1B (DNA cross-link repair 1B): involved in, IBA; IEA; ISS
- NBN (nibrin): involved in, IEA; ISS
- TERF2 (telomeric repeat binding factor 2): involved in, IEA; ISS
- XRCC5 (X-ray repair cross complementing 5): involved in, IEA; IBA
- XRCC6 (X-ray repair cross complementing 6): involved in, IEA; IBA

Genes annotated directly: involved in, IEA (25):
A0A8V0XUV6, ACD, ACTL6A, ACTR8, DNA2, DSP, EME2, ERCC4, INO80, INO80C, INO80D, NFRKB, NHEJ1, PIF1, POT1, RAD50, RPA1, RPA2, RTEL1, STN1, TERF1, TERF2IP, TERT, YY2, ZNF827

Genes annotated directly: involved in, IBA (7):
ATM, ATR, DCLRE1C, HUS1, MRE11, PRKDC, RAD52

Genes annotated directly: involved in, IBA; IEA (6):
ZNF365 WRN LOC101748706 BLM RIF1 RAD51D

Further genes annotated to more specific terms (15):
- ZBTB48 (zinc finger and BTB domain containing 48)
- HMBOX1 (homeobox containing 1)
- CDK2 (cyclin dependent kinase 2)
- CTC1 (CTS telomere maintenance complex component 1)
- RAD51 (RAD51 recombinase)
- UPF1 (UPF1, RNA helicase and ATPase)
- XRCC3 (X-ray repair cross complementing 3)
- NSMCE2 (NSE2/MMS21 homolog, SMC5-SMC6 complex SUMO ligase)
- PCNA (proliferating cell nuclear antigen)
- PPP1CA (protein phosphatase 1 catalytic subunit alpha)
- SMC6 (structural maintenance of chromosomes 6)
- SLX4 (SLX4 structure-specific endonuclease subunit homolog)
- SMC5 (structural maintenance of chromosomes 5)
- PTGES3 (prostaglandin E synthase 3)
- DKC1 (dyskerin pseudouridine synthase 1)
